Organism: Homo sapiens
Source: miEAA, miRPathDB KEGG mature

microRNAs (148):
- hsa-miR-494-5p
- hsa-miR-486-5p
- hsa-miR-888-5p
- hsa-miR-499a-5p
- hsa-miR-219a-2-3p
- hsa-miR-202-3p
- hsa-miR-21-3p
- hsa-miR-29a-3p
- hsa-miR-200a-3p
- hsa-miR-141-3p
- hsa-miR-4777-5p
- hsa-miR-541-5p
- hsa-miR-138-5p
- hsa-let-7c-5p
- hsa-miR-34c-5p
- hsa-miR-15b-5p
- hsa-miR-3680-5p
- hsa-let-7b-5p
- hsa-miR-193a-3p
- hsa-let-7f-5p
- hsa-miR-208b-3p
- hsa-miR-582-5p
- hsa-miR-4515
- hsa-let-7g-5p
- hsa-miR-200c-5p
- hsa-miR-23b-3p
- hsa-miR-133a-3p
- hsa-miR-95-3p
- hsa-miR-181a-5p
- hsa-miR-20b-5p
- hsa-miR-200b-3p
- hsa-miR-33a-3p
- hsa-miR-302a-3p
- hsa-miR-34a-3p
- hsa-miR-106b-5p
- hsa-miR-5197-5p
- hsa-miR-4524b-5p
- hsa-miR-449b-5p
- hsa-miR-365a-3p
- hsa-miR-18b-5p
- hsa-miR-125b-5p
- hsa-miR-203a-5p
- hsa-miR-425-5p
- hsa-let-7e-5p
- hsa-miR-29c-3p
- hsa-miR-3663-3p
- hsa-miR-518c-3p
- hsa-miR-5682
- hsa-miR-497-5p
- hsa-miR-4750-3p
- hsa-miR-144-5p
- hsa-miR-145-5p
- hsa-miR-519d-3p
- hsa-miR-200c-3p
- hsa-miR-5009-3p
- hsa-miR-92a-1-5p
- hsa-miR-148a-3p
- hsa-miR-4661-3p
- hsa-miR-16-5p
- hsa-miR-19b-3p
- hsa-miR-301a-5p
- hsa-let-7f-2-3p
- hsa-miR-646
- hsa-miR-376c-3p
- hsa-miR-19a-3p
- hsa-miR-195-5p
- hsa-miR-16-1-3p
- hsa-miR-4256
- hsa-miR-891b
- hsa-miR-28-5p
- hsa-miR-208a-3p
- hsa-miR-6838-5p
- hsa-miR-30a-5p
- hsa-miR-641
- hsa-miR-93-5p
- hsa-miR-2392
- hsa-miR-29b-3p
- hsa-miR-4524a-5p
- hsa-miR-200a-5p
- hsa-miR-224-5p
- hsa-miR-26a-5p
- hsa-miR-18b-3p
- hsa-miR-206
- hsa-miR-429
- hsa-miR-3144-3p
- hsa-miR-944
- hsa-miR-223-3p
- hsa-miR-340-5p
- hsa-miR-504-5p
- hsa-miR-22-3p
- hsa-miR-323a-3p
- hsa-miR-3169
- hsa-miR-663a
- hsa-miR-182-5p
- hsa-miR-34b-5p
- hsa-miR-26b-5p
- hsa-miR-8068
- hsa-miR-572
- hsa-miR-708-5p
- hsa-miR-638
- hsa-miR-10b-5p
- hsa-miR-3617-5p
- hsa-miR-581
- hsa-miR-185-5p
- hsa-miR-152-3p
- hsa-miR-503-5p
- hsa-miR-6871-3p
- hsa-miR-96-5p
- hsa-miR-15a-5p
- hsa-miR-3929
- hsa-miR-4637
- hsa-miR-622
- hsa-miR-34a-5p
- hsa-miR-98-5p
- hsa-miR-892b
- hsa-miR-6802-5p
- hsa-miR-449a
- hsa-miR-4697-3p
- hsa-miR-492
- hsa-miR-6074
- hsa-miR-221-3p
- hsa-miR-424-5p
- hsa-miR-18a-5p
- hsa-let-7a-5p
- hsa-miR-214-3p
- hsa-miR-155-3p
- hsa-miR-494-3p
- hsa-miR-483-3p
- hsa-miR-106a-5p
- hsa-miR-543
- hsa-miR-3609
- hsa-miR-5572
- hsa-miR-30c-5p
- hsa-let-7i-5p
- hsa-miR-8084
- hsa-miR-513b-3p
- hsa-miR-155-5p
- hsa-miR-20a-5p
- hsa-miR-146a-5p
- hsa-miR-107
- hsa-miR-219b-3p
- hsa-miR-1298-5p
- hsa-miR-198
- hsa-miR-2861
- hsa-miR-193b-3p
- hsa-miR-21-5p
- hsa-miR-17-5p
- hsa-miR-24-3p

microRNA set: p53 signaling pathway
